Organism: Mus musculus
Source: Enrichr library MGI Mammalian Phenotype Level 4 2024
Set type: genes associated with a phenotype
Resource: http://www.informatics.jax.org/

Genes (10):
Arhgap11a, Bloc1s2, Eml1, Hspa5, Manf, Mcph1, Nr2e1, Ranbp1, Tuba1a, Wdfy3

Set: Abnormal Cortical Intermediate Zone Morphology MP:0008457
